Organism: Homo sapiens
Source: ChEA3 tissue library, muscle
Content: genes co-expressed with the factor in samples of this tissue

Co-expressed genes (300):
NOP10, COMMD6, RPL34, RPP21, SS18L2, RPS14, EXOSC1, CKLF, RPL26L1, RBIS, DYNLT1, RPS19, RP11-572P18.1, DPY30, RPL36AL, NACA3P, RPL3P4, RP11-346C16.4, RPL18AP3, RP11-25I15.1, FTLP3, RPL21P10, FAM229B, RP11-112J1.1, RPL34P31,
DGUOK, TMEM216, EAPP, RPL6P27, RPL34P27, RNF113A, RP11-247I13.3, RP4-612B18.1, RPS27P23, PSMC1P5, FTLP2, RPL21P131, RPS18P12, TRAPPC2B, RPL26P19, CTD-3236F5.1, RP11-314A20.1, RPL3P8, RP11-30K9.1, BNIP1, RP11-570G20.1, RP11-452N17.1, RPLP1, AC006445.7, AC006386.1,
AC012005.1, RP11-34P1.2, RPL34P1, TRMT112, PIERCE2, PSMG2, RP11-389O22.4, RP11-302B13.1, TMEM60, SF3B6, RP11-624L12.1, RP11-203F10.6, DNAJC19P9, RP11-496H15.2, RPL21P7, RP11-466F5.3, RP11-267J23.1, RPS19P3, RP11-692N5.2, CTD-2287O16.1, TOMM5, AC005480.1, RP11-235D19.2, RP11-405L18.4, RP11-169K16.8,
RPL35AP33, RP11-77G22.2, CTB-63M22.1, RP1-228H13.1, AK6, EEF1E1, LSM5, RPLP1P11, BTF3L4P2, RP1-181J22.1, RPL12P17, RP11-289K10.1, RP11-466F5.9, RPL34P18, CCDC167, AC093142.2, RPS18P13, RP11-244J10.1, RPS4XP22, RPL12P15, RPL23AP38, RPS23, CTD-2061E19.1, RPL21P18, SC22CB-1E7.1,
RPL21P126, RPS12, RP1-102E24.1, RP3-423B22.5, RPL34P34, PFDN5, KRTCAP2, RPL32P29, MRPS21, AC092155.1, RPL21P4, RP11-613M5.2, RPS12P26, RP11-330L19.2, AC009414.1, RPL36AP40, RP11-7F17.1, RP11-118F2.2, RPL21P33, RP11-416H1.1, RPL31P3, RPL17P51, RP3-406A7.3, RP11-318K12.3, RPL18AP16,
RPS13, RP11-157G21.2, RP11-383G10.3, ALG5, SNRPD2, CRIPT, RP11-151F5.2, LSM3, RP11-9D8.1, RP1-40G4P.1, ANAPC10, RP1-249H1.3, RPL7P24, RP11-347C18.1, RP11-10G12.1, RP11-560I19.2, TECRP1, RBM34, RPL7P16, CTD-3035D6.1, RP11-214O14.1, SNRPFP1, AC111155.1, RPL31P11, SEM1,
RP11-471B18.1, AC004453.8, RPL21P120, C2orf76, LY96, RNF181, RPS18P6, RPL34P6, RPL3P3, RPS3AP47, CTC-232P5.4, RP11-336N8.3, RP11-20O24.1, RP11-94D20.1, RPS15AP11, AC002075.4, TRAPPC2L, RP11-296O14.1, RP11-445N18.3, MRPS36P1, RPL41, RPL37P6, RP11-133K1.1, RPL3P7, RP11-546B8.5,
PPIL3, RP1-182O16.1, RP11-216N21.2, RP11-234A1.1, TMEM35B, PTS, TMA7, RP11-85G20.2, RP4-612B15.2, DYRK4, AP000797.1, RPL5P8, CTB-1048E9.7, COX7A2, COX6B1P4, RPS27, RPL7P51, AC017080.1, RP4-796I17.5, HIKESHI, RP11-16F15.2, FRG1, MRPL21, RP13-235E23.1, RP11-83M16.3,
RPL12P1, RP11-543P15.1, RP11-26H16.1, RPS26P31, CTB-88F18.3, TMEM258, RPLP1P6, CTD-2014B16.2, FRG1BP, RPL12P10, RP11-305M3.2, RP11-466H18.1, RP11-586D5.3, EEF1A1P41, DAD1, RP11-106M7.4, RP3-476K8.4, IFT43, RP11-48B14.1, TAF12, ATOX1, DCTN6, AP000281.1, RP11-458F8.3, RP11-120J4.1,
RPL7P12, RP11-407P2.1, RPS4Y2, AC096649.1, RPL35P9, RPL12P12, RPL31P7, FRG1JP, ROMO1, WASHC3, RP11-179H18.5, FAM133DP, AC025750.5, RP11-864N7.2, CTD-3193K9.1, RPS3AP5, AC104843.3, AC025750.7, RPS18P9, WDR83OS, RPS3P6, AC144530.1, RPL21P111, CIRSR, GGCT,
RPL17P22, RPL21P119, RPL35P4, POLR2K, AC016739.2, ZCCHC17, METTL18, RPL35, LSM8, RPL32, POP5, AC017079.4, RP11-400K9.1, RP11-555K12.1, METTL5, RPS12P23, ACP1, NACA2, CTC-209L16.1, RPL7P58, GLRX2, RPL32P31, PTRHD1, AC090602.2, STX8,
RP1-140J1.4, RPL21P104, SFR1, RPL9P2, ENY2, CSTA, AC009474.2, RP11-159H3.1, RP11-112N23.1, TIMM9, RPS18, SLIRP, SF3B5, NDUFC2-KCTD14, RP4-706A16.3, RPL35A, C19orf53, RPL21P122, RP11-454H13.1, RPL7P61, RPL26P37, RPS28P7, RP11-587D21.1, RPL19P21, RP11-114H23.3

Transcription factor: THYN1 (thymocyte nuclear protein 1)
